Organism: Saccharomyces cerevisiae S288C
Source: Gene Ontology annotations
Aspect: cellular component
Evidence codes: IPI physical interaction

Genes annotated directly (3):
- PEX7 (Pex7p): part of, IPI PMID:23812376; IPI PMID:9864360
- PEX21 (Pex21p): part of, IPI PMID:23812376
- PEX18 (Pex18p): part of, IPI PMID:9864360

Further genes annotated to more specific terms (2):
ERV46 ERV41

GO term: cargo receptor complex
Any protein complex that is part of a membrane and which functions as a cargo receptor.
Identifier: GO:0062137
Parent terms: is a membrane protein complex
Child terms with annotated genes: retrograde cargo receptor complex, Golgi to ER (2)
